# MAP3K2 (mitogen-activated protein kinase kinase kinase 2)

Organism: Homo sapiens
Source: KEA3, GTEx.coexp library
Content: genes co-expressed with the kinase across GTEx samples

Co-expressed genes (300):
NOD2, KMT2E, SDCBP, HBP1, SP2, TENT2, MAP3K1, DENND6A, HAPSTR1, TXK, FHIP2A, INO80D, TUT7, ZBTB34, ELF2, AP5B1, RARA, SPG11, MORC3, CASP2, DCLRE1C, FPR2, NR2C2, HBB, SP100,
FAM76B, WASHC2C, RBM22, DDX59, SLC15A4, ITGAX, MXD1, UBR2, RNF149, DLEU2, ARID4A, ARNT, RNF169, LITAF, CNOT6L, PTPRJ, PPP1R18, MPPE1, RMC1, RELT, CXorf38, TTC13, SCYL3, RBPJ, KDM5A,
ADPRM, STX3, RGS18, IRAK3, STAG1, HECA, ADAM8, TRIM38, PITX1-AS1, KAT6A, MSL2, SMG1P3, MCTP2, SP110, ZNF654, RIT1, ELL, METTL25, CSGALNACT2, ZNF791, CTDSPL2, INE1, BCLAF3, ARHGAP25, SMNDC1,
POLM, ZNF592, PIK3R5, PLEKHF2, ALG6, NIPBL, MANBA, GPR65, RICTOR, PIGB, ANKRD44, TRIM25, OTULIN, INTS4, PCIF1, PHC3, MEFV, ZNF808, CREB1, RESF1, SEC24B, FAM91A1, ANXA2R, PHF21A, PMS2P3,
RNF111, FGD3, GMIP, SP3, CYTIP, STAT5B, ADGRE5, CLEC4A, ST8SIA4, CD300A, CHST15, ZNF230, KHNYN, NUMB, ELF4, STK17B, HLA-B, PAG1, BST1, PARP8, LYST, CEBPB, UBR5-DT, PSTPIP2, VNN3P,
POU5F1P3, SH3BP2, STK4, ERICH1, RC3H1, NCR1, MAPK14, NSUN3, DENND3, CRTC2, FNIP1, ATAD2B, WDR26, TLR2, STIMATE, EMB, CASP8, LCP2, C9orf72, RLF, LRRC57, FTX, C14orf93, STX11, HBA2,
ETV6, EBLN2, PSMD6-AS2, ATXN3, AGO2, CARD19, ATP11B, MYLIP, LYN, FYB1, PGS1, TEPSIN, KDM6A, SPOPL, TNFSF13B, PAN3, ELF1, PXN-AS1, PHIP, BTG1, RNF135, TMEM167B, BNIP2, MCM9, PATL1,
CLEC7A, MDM4, CMTM6, RIPOR2, RNF24, DGCR11, GATAD2B, IRF2, MIER1, FAM13A-AS1, VIM-AS1, WIPF1, MTMR3, RNF166, MAP3K3, NINJ1, FOXJ2, NPAT, SIRPB1, TMEM71, GDAP2, RASA2, IRAK4, H3-3A, NCF2,
VTI1A, ZBTB37, PHF12, TYK2, EPC1, CREBRF, BIN2, TUBGCP3, EVI2B, SLC11A1, FAM157A, CYB5R4, DCP2, NHSL2, REL, ABHD13, WASHC4, CFLAR-AS1, BICRAL, GON4L, ATG16L2, TRAF6, CHD1, SNORD89, ARAP1-AS2,
TLE3, AGO4, NUTM2B-AS1, CTBS, SP1, LRRC70, PAPOLG, ZMYM5, GNA13, SYTL3, GP1BA, DDX60L, ATP7A, TET2, ALPK1, IL18RAP, BCL6, PRKD2, FCHSD1, ATXN7, CDC42SE1, VPS13B, SMCHD1, KDM7A, CLEC2B,
CCDC174, FBXO38, ZNF800, STAG2, ZNF586, BACH1, ACAP2, TREM1, RILPL2, SNAP23, RSBN1, TTN-AS1, PIK3CG, LIPN, USP15, CD99P1, SLC6A6, HLA-E, IFNGR1, C5AR1, PIAS1, XRN1, BRWD3, FCAR, MED30,
C5AR2, SEMA3F-AS1, IQGAP1, ZXDC, SAMSN1, PPP4R3A, HSPBAP1, RP2, ADGRG3, FBXW2, TNFSF8, ZNF701, PTPRC, TRAT1, ZNF81, LUCAT1, ZNF333, SLA, TAGAP, GTPBP1, FKBP15, ZNF394, TCP11L2, IPMK, HCAR3
